# positive regulation of high-density lipoprotein particle clearance

Organism: Homo sapiens
Source: Gene Ontology annotations
Aspect: biological process
Evidence codes: IEA electronic annotation; IMP mutant phenotype; ISS sequence or structural similarity

Any process that increases the rate, frequency or extent of high-density lipoprotein particle clearance. High-density lipoprotein particle clearance is the process in which a high-density lipoprotein particle is removed from the blood via receptor-mediated endocytosis and its constituent parts degraded.

Genes annotated directly (7):
- MIR33B (microRNA 33b): involved in, IMP (occurs in blood plasma) PMID:24931346
- MIR144 (microRNA 144): involved in, ISS (occurs in liver) PMID:23519695
- LIPG (lipase G, endothelial type): involved in, IMP PMID:19136670
- MIR302A (microRNA 302a): involved in, ISS (occurs in liver) PMID:25524771
- MIR33A (microRNA 33a): involved in, ISS (occurs in blood plasma) PMID:20466885
- TREM2 (triggering receptor expressed on myeloid cells 2): involved in, ISS; IEA
- GPLD1 (glycosylphosphatidylinositol specific phospholipase D1): involved in, ISS

Identifier: GO:0010983
Parent terms: is a regulation of high-density lipoprotein particle clearance; is a positive regulation of lipoprotein particle clearance
Regulates: positively regulates high-density lipoprotein particle clearance
